# HP_LEUKOENCEPHALOPATHY

Organism: Homo sapiens
Source: MSigDB 2026.2.Hs, Human Phenotype Ontology

Leukoencephalopathy. This term describes abnormality of the white matter of the cerebrum resulting from damage to the myelin sheaths of nerve cells. [https://orcid.org/0000-0002-0736-9199]

Members (256):
SPG11, FA2H, NDUFB3, FKRP, RRM2B, SNORD118, COX10, NOTCH1, RTTN, NDUFAF1, RNASET2, SHANK3, ALG8, NDUFB11, FBXL4, NFU1, DBR1, COX6B1, PTPMT1, TMEM70, CNKSR2, FGFRL1, TREM2, NDUFAF4, TRMT1,
ALDH18A1, TYMP, FBXO22, LIPT2, COA7, WARS1, TET3, PUF60, EIF2B2, PRR12, ARID2, NDUFB10, STRADA, MEF2C, POMT1, LETM1, AP4M1, MT-TS1, SCO2, CTCF, NDUFA9, TACO1, SDHAF1, TIMMDC1, ATXN7L3,
HIBCH, DLL4, KCNN2, KICS2, ATP13A2, WARS2, NDUFC2, ARHGAP31, IBA57, PIGA, DEGS1, BRF1, NDUFAF3, MLC1, SPG21, FAM177A1, MMACHC, KARS1, SUGCT, GMPPB, CDC42, STXBP1, ABHD16A, PMPCB, MORC2,
MRPS22, NDUFS4, ERCC3, ODC1, HIKESHI, USP7, PDHX, AIFM1, EIF2B1, PAK1, RPL10, AFG2B, MT-ND1, NDUFS6, DNM1L, PDHB, RNF113A, MARS2, COL4A1, GFAP, POT1, MAU2, CSF1R, PRNP, DARS1,
NUBPL, RAB3GAP2, CARS1, CTBP1, SNAPIN, GNB2, PC, EIF2B4, RNU7-1, RRP12, LYRM7, SEL1L, MED16, ACTL6B, ACP5, GALC, DARS2, NOTCH3, NDUFV1, TPRKB, GTF2E2, POMT2, GTF2H5, SSR4, NSD2,
LARGE1, NDUFAF2, L2HGDH, EARS2, HMGCL, DOCK6, PPIB, OPA1, AMPD2, NDUFS7, SELENOI, AP4E1, DDHD2, MT-TN, NDUFAF5, TBCK, CNTNAP2, PLAA, NDUFAF8, UQCC3, SURF1, POLG, NAXE, MT-ND3, AARS1,
NRROS, CA2, SCP2, TYROBP, SCO1, RPIA, SAMHD1, SON, FCSK, ABCD1, LAMB1, SPOUT1, RNU5B-1, HEPACAM, KDM5A, CLCN4, NRCAM, CTC1, CLPB, SNF8, COLGALT1, PSAP, NDUFV2, TSEN54, CYP27A1,
RFWD3, ARSA, TRPM3, AP4S1, YME1L1, NDUFA6, TMEM126B, HK1, AP5Z1, CLCN2, PPFIBP1, OTX2, NDUFA1, EOGT, ZFX, CPLX1, LIG3, NOTCH2NLC, GM2A, ABCC9, CDK13, MPLKIP, LAMA1, TREX1, NDUFS2,
HTRA1, DPM2, B3GALNT2, PRORP, UNC13A, NEUROD2, VPS11, UBA1, SDHA, FARSA, TARS1, ERCC2, RBPJ, ASL, NDUFS8, NMNAT1, FOXRED1, ESAM, LMX1B, SUCLG1, AUH, MTHFR, EIF2B3, DPM3, INTS11,
SCN4A, MPV17, LONP1, NDUFA11, FASTKD2, SEPSECS, SUMF1, OCRL, RNU4-2, CLN6, NDUFB9, COA8, KIF5A, ACTA2, ISCA2, AARS2, AP4B1, RAC1, MT-ND2, NDUFS1, TTC5, IARS2, EDEM3, NDUFS3, NFE2L2,
COX15, PDHA1, IKBKG, AHDC1, CNBP, TMEM222

Exact source: HP:0002352
